PMC10375321__F1
Homo sapiens, Harmonizome dataset PFOCR Pathway Figure Associations 2024

One-carbon metabolism comprising the transmethylation pathway, nucleotide synthesis pathway, transsulfuration pathway and remethylation pathway (Pathway Figure Optical Character Recognition, )

Study: PMC10375321
Link: https://pfocr.wikipathways.org/figures/PMC10375321__F1.html
Set type: pathway
Association: protein-pathway associations extracted from figures in published literature
Measurement: association by literature curation

Genes (7):
- BHMT (betaine--homocysteine S-methyltransferase)
- CBS (cystathionine beta-synthase)
- DHFR (dihydrofolate reductase)
- MTHFD1 (methylenetetrahydrofolate dehydrogenase, cyclohydrolase and formyltetrahydrofolate synthetase 1)
- MTHFD2 (methylenetetrahydrofolate dehydrogenase (NADP+ dependent) 2, methenyltetrahydrofolate cyclohydrolase)
- MTHFR (methylenetetrahydrofolate reductase)
- MTHFS (methenyltetrahydrofolate synthetase)
